# HP_MESANGIAL_HYPERCELLULARITY

Organism: Homo sapiens
Source: MSigDB 2026.2.Hs, Human Phenotype Ontology

Mesangial hypercellularity. Increased numbers of mesangial cells per glomerulus, defined as more than 3 nuclei fully surrounded by matrix in one or more mesangial areas, not including perihilar region, on a standard 3-micron-thick tissue section, best evaluated on periodic acid-Schiff (PAS) stain. [HPO_CONTRIBUTOR:Eurenomics_fschaefer, https://orcid.org/0000-0003-2356-950X, PMID:32866505]

Members (9):
- NOP10 (NOP10 ribonucleoprotein)
- COPA (coat protein complex I subunit alpha)
- DGKE (diacylglycerol kinase epsilon)
- APOE (apolipoprotein E)
- LAMB2 (laminin subunit beta 2)
- SGPL1 (sphingosine-1-phosphate lyase 1)
- SPRY2 (sprouty RTK signaling antagonist 2)
- CFHR5 (complement factor H related 5)
- KIRREL1 (kirre like nephrin family adhesion molecule 1)

Exact source: HP:0012574
